Organism: Schizosaccharomyces pombe
Source: PomBase single-locus phenotype annotations

Genes whose perturbation gives this phenotype (4):
- dhc1 (dynein heavy chain, minus-end directed microtubule motor Dhc1): dhc1delta (deletion, microscopy) PMID:18256284
- nda3 (beta-1 tubulin): nda3-KM311 (amino_acid_mutation, Not assayed or wild type, microscopy) PMID:17036054
- peg1 (CLASP family microtubule-associated protein): cls1-28 (amino_acid_mutation, Not assayed or wild type, microscopy) PMID:31615768
- wee1 (protein kinase Wee1): wee1delta (deletion, microscopy) PMID:38166399

Phenotype: increased number of unattached kinetochores
A cellular process phenotype in which the attachment of spindle microtubules to the kinetochore results in a larger number of kinetochores remaining unattached than normal.
Identifier: FYPO:0005411
Synonyms: abnormal attachment of mitotic spindle microtubules to kinetochore resulting in increased number of unattached kinetochores; increased number of unattached kinetochores during vegetative growth
Parent terms: is a abnormal attachment of mitotic spindle microtubules to kinetochore
